PD186723
Homo sapiens, Probes & Drugs

Targets (4):
- DRD4 (dopamine receptor D4): biochemical pActivity 7.96
- HTR2A (5-hydroxytryptamine receptor 2A): biochemical pActivity 7.36
- SLC6A12 (solute carrier family 6 member 12): cellular pActivity 4.82
- SLC6A13 (solute carrier family 6 member 13): cellular pActivity 4.64
